Organism: Caenorhabditis elegans
Source: Alliance of Genome Resources curated wild-type expression

Genes expressed here (2):
- egl-18 (Putative transcription factor egl-18): (Nematoda Life Stage, in situ reporter) PMID:11532911
- elt-6 (Transcription factor elt-6): (Nematoda Life Stage, in situ reporter) PMID:11532911

Structure: MSppaaaa
embryonic cell
Identifier: WBbt:0006124
Parent terms: is a embryonic cell
